Organism: Homo sapiens
Source: Gene Ontology annotations
Aspect: biological process
Evidence codes: IBA biological aspect of ancestor; IEA electronic annotation; TAS traceable author statement

Genes annotated directly (1):
- GLUL (glutamate-ammonia ligase): involved in, TAS PMID:21757002; IEA; IBA

Shown not to apply (1):
- LGSN (lengsin, lens protein with glutamine synthetase domain): involved in, IBA

GO term: L-glutamine biosynthetic process
The chemical reactions and pathways resulting in the formation of L-glutamine.
Identifier: GO:1901704
Synonyms: L-glutamine anabolism; L-glutamine biosynthesis; L-glutamine formation; L-glutamine synthesis
Parent terms: is a L-glutamine metabolic process; is a glutamate family amino acid biosynthetic process
